Organism: Xenopus laevis
Source: Alliance of Genome Resources disease annotations
Evidence codes: IEA electronic annotation

Associated genes (36):
- f3.L (coagulation factor III (thromboplastin, tissue factor) L homeolog): marker via orthology, IEA based on F3 (Hsa)
- serpine1.S (serpin peptidase inhibitor, clade E (nexin, plasminogen activator inhibitor type 1), member 1 S homeolog): implicated via orthology, IEA based on SERPINE1 (Hsa)
- cxcl12.L (C-X-C motif chemokine ligand 12 L homeolog): implicated via orthology, IEA based on CXCL12 (Hsa)
- cd40lg.L (CD40 ligand (TNF superfamily, member 5, hyper-IgM syndrome) L homeolog): marker via orthology, IEA based on CD40LG (Hsa)
- rbp4.L (retinol binding protein 4 L homeolog): marker via orthology, IEA based on RBP4 (Hsa)
- faslg.S (Fas ligand S homeolog): marker via orthology, IEA based on FASLG (Hsa)
- gpx1.L (glutathione peroxidase 1 L homeolog): marker via orthology, IEA based on GPX1 (Hsa)
- rbp4.S (retinol binding protein 4 S homeolog): marker via orthology, IEA based on RBP4 (Hsa)
- vegfa.L (vascular endothelial growth factor A L homeolog): implicated via orthology, IEA based on VEGFA (Hsa)
- cxcl12.S (C-X-C motif chemokine ligand 12 S homeolog): implicated via orthology, IEA based on CXCL12 (Hsa)
- sod1.L (superoxide dismutase 1 L homeolog): marker via orthology, IEA based on SOD1 (Hsa)
- mmp14.S (matrix metallopeptidase 14 S homeolog): marker via orthology, IEA based on MMP14 (Hsa)
- sod2.S (superoxide dismutase 2 S homeolog): implicated via orthology, IEA based on SOD2 (Hsa)
- gch1.L (GTP cyclohydrolase 1 L homeolog): implicated via orthology, IEA based on GCH1 (Hsa)
- f3.S (coagulation factor III (thromboplastin, tissue factor) S homeolog): marker via orthology, IEA based on F3 (Hsa)
- ace.L (angiotensin I converting enzyme L homeolog): implicated via orthology, IEA based on ACE (Hsa)
- cd40lg.S (CD40 ligand (TNF superfamily, member 5, hyper-IgM syndrome) S homeolog): marker via orthology, IEA based on CD40LG (Hsa)
- tnf.L (tumor necrosis factor L homeolog): implicated via orthology, IEA based on TNF (Hsa)
- faslg.L (Fas ligand L homeolog): marker via orthology, IEA based on FASLG (Hsa)
- sod2.L (superoxide dismutase 2 L homeolog): implicated via orthology, IEA based on SOD2 (Hsa)
- gpx1.S (glutathione peroxidase 1 S homeolog): marker via orthology, IEA based on GPX1 (Hsa)
- gch1.S (GTP cyclohydrolase 1 S homeolog): implicated via orthology, IEA based on GCH1 (Hsa)
- tnf.S (tumor necrosis factor S homeolog): implicated via orthology, IEA based on TNF (Hsa)
- fas.S (Fas cell surface death receptor S homeolog): marker via orthology, IEA based on FAS (Hsa)
- vegfa.S (vascular endothelial growth factor A S homeolog): implicated via orthology, IEA based on VEGFA (Hsa)
- gsr.L (glutathione reductase L homeolog): marker via orthology, IEA based on GSR (Hsa)
- igfbp1.S (insulin like growth factor binding protein 1 S homeolog): implicated via orthology, IEA based on IGFBP1 (Hsa)
- serpine1.L (serpin peptidase inhibitor, clade E (nexin, plasminogen activator inhibitor type 1), member 1 L homeolog): implicated via orthology, IEA based on SERPINE1 (Hsa)
- epo.L (erythropoietin L homeolog): implicated via orthology, IEA based on EPO (Hsa)
- sod1.S (superoxide dismutase 1 S homeolog): marker via orthology, IEA based on SOD1 (Hsa)
- igfbp1.L (insulin like growth factor binding protein 1 L homeolog): implicated via orthology, IEA based on IGFBP1 (Hsa)
- plat.L (plasminogen activator, tissue L homeolog): implicated via orthology, IEA based on PLAT (Hsa)
- cd28.L (CD28 molecule L homeolog): marker via orthology, IEA based on CD28 (Hsa)
- cd28.S (CD28 molecule S homeolog): marker via orthology, IEA based on CD28 (Hsa)
- mmp14.L (matrix metallopeptidase 14 L homeolog): marker via orthology, IEA based on MMP14 (Hsa)
- epo.S (erythropoietin S homeolog): implicated via orthology, IEA based on EPO (Hsa)

Further genes annotated to more specific terms (150):
cald1.S, glo1.L, igf1.S, nppa.L, wfs1.L, hif1a.L, xrcc1.S, cxcl10.S, mysm1.L, vdr.S, coro1c.S, lta.S, col5a2.L, pdgfb.S, apob.S, vwf.L, vps26a.S, ccl5.L, apoa4.S, fgf2.S, akr1b1.S, ins.L, bcor.L, il6r.S, igf1.L,
nutf2.L, il10.L, eng.S, sgf29.S, ccn1.S, fgf2.L, timm44.S, cfb.S, il10.S, il6.S, apoe.L, agt.L, mthfr.L, mthfr.S, crp.2.S, hgf.L, cat.2.L, nos3.L, acp1.S, mmp2.S, ccn1.L, apoe.S, akr1b1.L, edn1.S, eng.L,
col6a3.L, apob.L, map3k8.L, ace2.L, sod3.S, cat.L, uts2.L, coro1c.L, enpp2.S, il18.S, dll4.L, itga2.L, vps26a.L, ggt1.L, ptpn1.L, vcam1.S, calu.S, aoc3.L, vcam1.L, col6a3.S, lta.L, f13a1.S, crp.2.L, crp.L, gh1.S,
enpp2.L, ins.S, f7.S, f13a1.L, cald1.L, aoc3.S, pdgfb.L, ace2.S, serpinf1.L, casp9.S, vdr.L, il6.L, gstt1.L, cfh.S, angpt1.L, apoa4.L, cdkal1.S, mmp9.2.L, kdm1a.L, adm.L, ggt1.S, wfs1.S, hif1a.S, il1b.S, edn1.L,
slit2.S, gh1.L, il6r.L, cat.3.S, cat.3.L, cxcl10.L, itgb3.L, srsf6.S, vtn.L, mmp9.2.S, ngf.L, ccl5.S, col5a2.S, il1b.L, srsf6.L, a2m.S, bcor.S, kdm1a.S, egfr.L, ngf.S, cfh.L, adipoq.S, gstm1.S, acp1.L, cat.2.S,
map3k8.S, slit2.L, mmp9.S, sgf29.L, sod3.L, agt.S, hgf.S, il18.L, flt1.L, crp.4.L, nppa.S, ptpn1.S, uts2.S, xrcc1.L, glo1.S, dll4.S, gc.S, adm.S, angpt1.S, cfb.L, clu.L, calu.L, adipoq.L, flt1.S, egfr.S

Disease: diabetic angiopathy
A peripheral vascular disease that is characterized by narrowing of the arteries as a complication arising from chronic diabetes.
Identifier: DOID:11713
Synonyms: diabetic angiopathies; diabetic microangiopathies; Diabetic Microangiopathy; diabetic peripheral angiopathy; diabetic vascular complication; diabetic vascular complications
Parent terms: is a peripheral vascular disease; is a Diabetes Complications; is a type 2 diabetes mellitus
Child terms with annotated genes: diabetic retinopathy (167)
